GOBP_URINARY_TRACT_SMOOTH_MUSCLE_CONTRACTION
Homo sapiens, MSigDB 2026.2.Hs, GO biological process

urinary tract smooth muscle contraction

Exact source: GO:0014848

Members (5):
- HTR2A (5-hydroxytryptamine receptor 2A)
- TRPA1 (transient receptor potential cation channel subfamily A member 1)
- KCNMA1 (potassium calcium-activated channel subfamily M alpha 1)
- TACR1 (tachykinin receptor 1)
- ATP2B4 (ATPase plasma membrane Ca2+ transporting 4)
